PTPRCAP (Homo sapiens): relations recorded in MSigDB transcription factor motif sets

PTPRCAP has its expression controlled by ETS2; POU3F2; SPI1; TCF3.